# Synovia

Organism: Homo sapiens
Source: Enrichr library Jensen TISSUES
Set type: genes or proteins expressed in a tissue or cell type
Resource: http://tissues.jensenlab.org/

Genes (63):
CXCR3, MAP3K20, SERPINA1, CCL5, PHB2, COMP, TNF, IFNG, ACAN, MMP2, IL10, ADAMTS4, ADAMTS5, ELANE, B2M, IL1A, MIA, KIT, MMP13, UBE2D1, S100A12, IL4, PRTN3, CRP, TGFB1,
IL17A, ALB, AGBL2, IL15, MMP3, ACP5, PLA2G1B, TNFSF11, OSM, C4A, MRAP, PLA2G10, TNFRSF1B, PADI2, CHI3L1, TNFAIP6, IL6, MMP1, PADI4, PRG4, CSF2, MMP9, TIMP2, CD8A, CD79A,
IL18, TIMP1, A2M, CXCL8, IL1B, CCL2, CD69, PLA2G2A, CD40LG, HSPD1, CD4, BCKDHA, TNFRSF11B
